Relations of Homo sapiens NRCAM in MSigDB transcription factor motif sets, through Pathway Commons

NRCAM has its expression controlled by EGR2; HNF1A; LEF1; TCF3.